Organism: Mus musculus
Source: MSigDB 2026.2.Mm, Mammalian Phenotype Ontology

Members (84):
Acvr2a, Adrm1, Afp, Agpat1, Amh, Ar, Bcl2l2, Bnc1, Cdk4, Cdkn2d, Cga, Chd7, Chst8, Cnr1, Cpeb3, Csnk1g2, Cyp19a1, Esr1, Faap100, Fancf, Fancl, Foxn1, Foxo3, Fshb, Fshr,
Gabrb1, Gdf9, Ggt1, Gnrh1, Gnrhr, Gpr3, Guf1, Inha, Inhba, Inhbb, Insm1, Jund, Kiss1r, Lep, Lepr, Lhcgr, Lhx3, Lhx9, Lin28a, Mir505, Mkrn3, Nhlh2, Nos1, Npc1, Npepps,
Npffr1, Ntrk2, Nupr1, Olfm1, Pcyt1b, Pgr, Pik3cb, Pitx2, Plk4, Prl, Prokr2, Prop1, Psen1, Ptdss2, Ptgs2, Sirt1, Six5, Six6, Sod1, Sox3, Stub1, Tac2, Tacr3, Taf4b, Tgfbr3l,
Tmco1, Trim37, Tsc22d3, Usp26, Utp14b, Vdr, Vip, Xpa, Zglp1

Gene list: MP_ABNORMAL_FOLLICLE_STIMULATING_HORMONE_LEVEL
anomalous concentration of the hormone that, in females, stimulates the graafian follicles of the ovary and assists in follicular maturation and the secretion of estradiol; in the male it stimulates the epithelium of the seminiferous tubules and is partly responsible for spermatogenesis
Exact source: MP:0003967
